Anp32a
Mus musculus, miEAA, miRTarBase mature

microRNAs (3):
- mmu-miR-190a-5p
- mmu-miR-34b-5p
- mmu-miR-17-5p
